Organism: Homo sapiens
Source: Harmonizome dataset DepMap CRISPR Gene Dependency
Set type: cell line
Association: gene-cell line associations by sensitivity of cell line to gene knockdown
Measurement: relative cell proliferation

Genes (469):
ERRFI1, GRIP1, MYNN, SAMD8, KRT74, SEC24C, CDK16, EPHX3, CD1E, TOR1A, KCTD13, NRG3, MUC7, SORCS1, PARM1, AP1B1, PLPP3, NR1I3, ZNF875, ZNF329, SERPINB6, REM2, TMEM150C, PHYHIPL, VAX2,
RALY, DNM1, SELP, ZMYND15, TRIB1, NTN3, SLC41A1, PLPPR1, OR4C11, FNBP1, FLAD1, NXNL2, FBXL18, POU5F2, CDH22, AK8, CLDN4, SPANXB1, POU1F1, ADAM23, PKHD1L1, SLC1A5, APCS, VAV2, PLVAP,
ROPN1, PDE11A, WDR38, HOXC4, DIO1, LOXL4, MMACHC, CSN2, SULT1B1, HOXC6, SCMH1, SLC16A7, APLF, DCUN1D3, EREG, TTLL1, BTBD9, OCLN, CRLF1, UGDH, PHYHD1, TMEM255A, BLZF1, TRAF3, IGFBP6,
CCL23, PPARG, ZBED2, MBD1, DYNLT5, CYP2C8, TTC16, SPINT1, FZD2, TMED4, IFI30, CREB3L2, GAS1, AP1S1, CERCAM, RNF135, CTNNA2, ZNF763, BSND, SELENOW, MYH6, TMEM138, VIT, LRSAM1, SAGE1,
FSTL4, SPTAN1, NOL3, PSKH2, CHRNA5, CLDN8, TLK1, FKBP8, NR6A1, CRHBP, ACY3, BRINP2, TIE1, GLIS1, CXCL12, TNFRSF13C, USF2, A3GALT2, SGPP1, RNF180, RAB3D, MAGEB16, CCDC182, RTL8B, ADCK5,
WNK4, EIF2AK2, METTL25B, SAYSD1, RNASE3, FAM151B, ASIC2, ARHGAP31, DYNC1LI2, NTMT1, PSEN1, PLEKHG2, KCNAB3, CABCOCO1, RNH1, CXCR2, TESMIN, FRAT1, HTN3, PHF24, OR9Q2, HOXC13, RNPEP, PRR16, CFAP299,
SLC41A3, UCK1, PPEF2, TSC1, TMED9, FCN1, RPL10L, CD53, NECTIN3, AIF1L, CCR9, C12orf56, CEP350, ADCY9, MYG1, CFAP57, EPB41L5, CLPX, VGLL1, CCDC125, FIBCD1, ASPNAT, PPFIA1, ANP32A, E2F1,
PTRH1, ZNF428, SH3GLB2, C1GALT1, GMIP, LARP6, UGT2B17, TOR3A, POMT1, BTC, OR2D2, GLYATL3, SPATA18, SLC35F1, PHC1, PRRX2, FANCF, LNX2, NRP2, C3orf62, ATN1, KRTAP19-4, KRTAP6-2, ZNF764, SHROOM3,
MNDA, SPTBN2, FANCE, P2RX5, SSH3, ARL13B, STK40, ADNP, SIPA1L1, IRF2BPL, CXCL6, CDK5R1, FDCSP, AARSD1, RAD23B, TNIP1, TTC5, NHERF2, PIP5KL1, KDM3A, ACMSD, C19orf44, EXTL2, KRT19, CEACAM16,
YIPF7, SPTA1, NEURL4, WWP2, CCDC51, KCNJ9, ECT2L, RNF217, DIS3L, PRPS1L1, ADO, ESRRG, USP26, TBC1D13, LHCGR, RBM27, CSPP1, FRAT2, ZNF750, OLFML2A, ARHGAP29, DERL2, SLC8A1, PCDHAC1, ATP10A,
ELFN2, ZNF521, TM9SF1, MACF1, KLHL35, SYNGR3, DNASE1, SAMD13, TMEM61, PLA2G2A, ROR2, ARHGEF40, QSOX1, IL17RB, SGCA, SHKBP1, KRTAP3-2, CHAC1, INSC, TNFSF9, RTL8C, CD14, DRD5, BORCS8, SOX9,
VDR, SLPI, SLC9A3, PLEKHG7, F3, FITM1, STPG2, IREB2, CCK, WNK3, PYHIN1, CYB5R3, PTAR1, ZSCAN2, ASB6, PLPP7, RPE65, SLC22A7, DGKA, CNTNAP3, DGKD, CYP4A11, CNN1, NANOS1, TOR1B,
IMPG2, CIMIP4, OR4L1, PGRMC1, XDH, WNT8A, HAGH, GRHL2, NEK6, DNAJC30, CCDC17, HYDIN, OOEP, GPR15, SCGB2A1, FAM180A, LDHAL6B, ZNF641, MYCBP, OTP, TRIM49B, CMTM4, REG1B, MYL6B, WDR20,
DIP2B, MAP7D1, ZNF474, REEP1, MSH3, TRABD2B, MROH7, PRELP, ZFPL1, PRKAR2A, SEPTIN4, PBXIP1, TVP23A, PPP6R3, OR51F2, TP53INP2, FASN, THAP9, WIPI1, CA8, PAGE2, TSSK1B, COL8A1, OR10A3, CHN2,
MYO9B, CNNM1, SARDH, TSC2, CYP26B1, ADPRH, TLCD4, PEPD, ZBTB43, IBTK, WDR27, UGT8, ARHGAP21, PCDHA13, KRTAP19-7, ACTR1B, CCDC12, F2, CFAP45, CD5, HECTD1, NTNG2, ZFP69B, LDOC1, EGR2,
UPB1, RHOXF2, RBM23, RBM5, KLHL34, FST, HDGFL2, SPMIP6, ALOX5, PGLYRP1, PTF1A, TTC28, RGS8, GCC1, ERBB2, TMEM127, PROS1, KCNMA1, TMEM50B, RUNDC3A, WWOX, S100Z, SPANXN3, THTPA, BRCA2,
C6orf163, TBC1D10C, GJB4, GEM, DDX4, CCDC13, HOXB6, ZNF625, KRTAP21-2, STAT2, CELF6, GRPR, SERPIND1, CCL26, COP1, IDNK, GCDH, GRK2, NCOA4, USP44, ANXA8L1, MYOCD, BHMT, GAB4, FAM161A,
CASR, BDH2, FAM78B, RXFP3, GRXCR2, BRIP1, MEAF6, OR7E24, MAFF, TSSK6, ART3, LIN37, DHX58, SCAI, TRIP13, GBP4, STAP1, TLN2, SERPINB1, PAFAH2, JMY, TEX29, SGCE, IFI44L, SLC7A5,
SLC25A10, RNASE13, ABCA4, H1-6, IBSP, ITPRIPL2, SHLD2, NDRG2, CDHR1, DACT3, MYO9A, CEP43, KCTD7, CD38, TMPRSS7, MTMR10, PTPRR, RABIF, ARF1

Gene set: VP229
Breast Invasive Ductal Carcinoma cell line (Cancer Dependency Map)
Link: https://depmap.org/portal/cell_line/ACH-001419
